Organism: Homo sapiens
Source: ChEA3 tissue library, osteoblast
Content: genes co-expressed with the factor in samples of this tissue

Co-expressed genes (300):
KLHDC1, CEPT1, IKZF2, TOR1AIP1, TXNIP, TMEM106B, PCMTD1, COL8A1, ERMAP, ZBTB1, CERS6, SLC13A4, RRAGB, PRMT2, PCYOX1, ZNF160, CARF, GCLC, BBS2, KRIT1, DCUN1D3, EPS15, DCAF6, PSEN1, POLI,
ARHGAP5, GCC2, CLIP4, WASF3, TTC14, OSBPL1A, PFN1P2, TTC17, EFEMP1, IL3RA, GALNT11, KCTD18, TUT4, RNPC3, DNAH1, ADAM17, CLEC3B, SESN1, ZMAT3, ZNF528, UBN2, CBR4, SUMF1, PIAS1, FBXO42,
ZNF436, SCYL3, LRCH3, N4BP2L2, CFH, AASDH, CEP126, ZNF91, FBXL4, LRRC37A3, HECTD4, TBCK, TMEM59, TP53INP1, STIM1, RUNX1, KLHL36, ZNF780B, RNF103, RGL1, TAS2R4, PCMTD2, SLC44A1, PLA2R1, SPPL2A,
DMTF1, TRPC1, BCLAF3, BAGE2, CERT1, PIK3CA, PTPRM, ARB2A, SLC9D1, FOXO3, UBE2Q2P1, SERINC3, ANGPTL2, SH3YL1, MRPL50P2, ATOSA, ASB8, CLDN18, TMEM260, ZNF224, ZNF514, MANBA, ABCA7, MTMR10, ZKSCAN1,
ERV3-1, HERPUD2, GLG1, NHLRC3, POLR1HASP, IQSEC1, PLAG1, SSBP2, BBS1, ZFYVE9, SAMD8, WDFY3, PHKB, RP11-1023L17.1, EDA2R, MBTPS1, MYCBP2, TTBK2, ZNF610, GINM1, EIF2AK3, PTCHD4, TLR4, ZFP90, RBL2,
CCNL1, MMAA, RP11-43F13.1, ABHD18, TMEM184C, MKRN1, AMZ2P1, NALCN, AKR1C3, RBM33, IFT80, SLC46A3, TSPAN3, NBPF12, FAM8A1, MAN1C1, STAG3, USP40, CATSPERE, RP11-632K20.7, C6orf89, RRM2B, ATP11B, RNF170, DCDC2B,
RAB11FIP1P1, ARID4A, TMEM39A, RCOR3, GTF2IP4, MPZL1, AZI2, KLHL27, SPATA18, RABL2A, WDR11, CROCCP3, COL21A1, USP35, ZNF84, PLPP1, KLHDC2, ZFP2, PNRC1, PLEKHA1, SEMA3C, PCNX1, CPEB3, ANGPT1, PKN2,
NCOA3, ABCA8, KCNT2, CD160, ZC3H6, FOXO1, ZMYM2, ZNF37BP, CPD, CDK13, EZH1, CTBS, MPDZ, AGO4, ZNF559-ZNF177, CMYA5, FUT2BP, RSRP1, GOLM2, RP11-339B21.8, ZNF75D, POLR2M, SH3D19, KIZ, CHI3L1,
PMS2CL, AGGF1, LPAR6, BIVM, BTBD8, SOS1, ATM, RNASE4, PHYKPL, NPIPB4, ITM2B, RALGAPA1, SPG11, PRKAR1A, CDK14, POLN, AKAP13, HCFC2, AMY2B, TRIQK, CLEC2D, IRF2BP2, MEX3C, HELZ, PLSCR4,
ZKSCAN8, RP11-49C9.2, TMEM248, TM9SF2, CDC14B, BMS1P1, TBC1D20, SNX14, TBX19, SPATA6, CTIF, ZNF808, PC, CAPN7, KIAA1614, FYRD1, RUFY3, STAG3L2, CICP14, TTC21B, TRAM1, CLK4, ARNT, DDR2, KMT2C,
VPS50, CCDC80, ATG14, OXR1, FMO2, SLC35F5, ZNF606, ASAP3, ZNF225, PLA2G12A, LYRM9, CYP2T1P, CYBRD1, STX7, HNRNPA1P14, VAMP4, ARIH1, PNISR, HBP1, ACSL1, NPHP3-ACAD11, IFNAR1, GOLGA8M, LRP1, MKLN1,
CREBRF, TBC1D5, PLGLB1, SETBP1, NAALADL2, TOB1, EVC, WDR27, RESF1, SERINC1, TEP1, IL20RB, OMA1, CPLANE1, SLC25A36, GPT, GTF2IRD2B, IQCN, ERCC5, C6orf120, ATP9A, KIRREL1, PHC3, CALCOCO2, NBEA

Transcription factor: PROX2 (prospero homeobox 2)
